Factor: FANCD2 (FA complementation group D2) (part 1 of 3)
Species: Homo sapiens
Database: GTRD 20.06
Method: at least one ChIP-seq meta-cluster of the factor in the promoter, -1000 to +100 bp from the transcription start site

Bound genes (8303):
MRPS5, AP000593.3, PDK2, CCAT2, SIRPD, AC012055.2, IFNAR1, TFAP2A, ENSG00000206120, LOC101927434, TNR, AC009145.2, ENSG00000259753, HNRNPDL, ENSG00000258311, KDM3B, KCTD1, MTURN, RNU6-141P, ENSG00000215440, RNU6-832P, TTYH1, ENSG00000235592, DCTN5, BFSP1,
IGIP, SNORA25, KIF25, ENSG00000224692, TXNL1P1, U62317.1, AKAP2, HMGB3P22, AC107068.1, MIR618, ENSG00000282804, PKNOX2, CFAP69, LOC101927839, TIMM17A, FSTL3, RAB40B, ENSG00000236337, BCAP29, FAR2P1, ZNF592, ERICH6-AS1, DDX5, MID2, AC096992.2,
FBXO5, ADHFE1, XRRA1, HOMER1, ENSG00000214533, ZNF770, AC011363.1, MIRLET7IHG, ENSG00000226048, AMPD2, DENND5A, TRAF3IP2-AS1, NR4A1, HES2, ENSG00000250500, ETV6, ENSG00000227854, RUFY2, LINC00662, ZNF34, RN7SL751P, RPL27P4, SKIL, ENSG00000228948, ENSG00000261514,
AC015802.4, ENDOV, AC010745.4, TRIM41, SPATC1L, GRIP1, ATP5PBP8, ENSG00000224063, ACSBG1, ENSG00000237349, SAMD8, PXN, OR1F12P, VPS28, RAD51B, ZNF644, RNPS1, EPN2, SNORD73B, NT5C2, CCDC146, KIF23, HOXC4, RNU6-712P, C6orf136,
RALGAPB, ENSG00000267905, RNA5SP432, SCGB2B2, RBSN, EXOSC2, PAQR4, HMBOX1, ENSG00000229276, TRBV10-2, STRADA, ENSG00000213514, CRADD, SLC8A2, MIR556, SLC28A1, DCT, RNU1-23P, EIF3D, CDC37, BABAM2, RNF213, SCO2, LOC105374989, ZC3H6,
ENSG00000273340, HCFC1R1, CNOT4, LRRC75A, ENSG00000280142, ENSG00000262587, SRP54, RAB27A, ENSG00000215086, RTL4, ZNF518B, PSMB2, ST3GAL1, RNU6-911P, MTDHP1, STX10, SHANK2, KRTAP8-1, LOC101929609, STAB2, ST6GALNAC6, CEBPE, POLH, ART1, ATP5PFP2,
UBE2FP3, RNVU1-15, LYPLA1, ENSG00000184012, ATP6V0E1P4, NLRP1, ZNF541, H2BC12, ACOX3, COA8, AC122108.2, HNRNPR, ZNF300P1, GP6, ENSG00000231441, MYOCOS, RPL18AP10, ITGA7, MIR3684, ZNF684, GRHPR, ARIH1, GCNT2, PRRT2, MOCOS,
GSK3A, ENSG00000276486, BTNL8, AXL, ENSG00000221042, SLC25A39, ARFIP2, FBXO10, ENSG00000241305, TMEM238L, FTSJ1, ANXA10, AP003068.3, ENSG00000251374, AL137784.2, ZNF410, FASN, RSRC2, SAMM50, GRAMD4, ENSG00000270090, ZMIZ1, LINC00710, USP33, RSRP1,
MTND2P17, LINC02803, RPSAP18, PPP2R1B, RNU6-57P, MIR378D2HG, FMC1, AC087362.1, DSG1, C5orf22, SIVA1, ANKRD42-DT, RN7SKP288, GTF3C6P1, RNU7-152P, GABRA1, RPL7L1, RHBDD2, BRME1, KANSL2, MNX1, RPL12, CENPN, ZNF213-AS1, DAB2IP,
ENSG00000266932, ENSG00000259372, CD44, SCN3B, VRK3, SFTPD, ZNF385B, TEKT1, PAIP1, ACE, CORO1C, SPATA7, PPOX, IFRD1, ACTG1P21, ARHGAP15, AC019118.2, HDAC9, ABCA3, B3GNTL1P1, FXYD6, MPHOSPH6, GPR63, ENSG00000269403, RPL18,
IGFBP2, ENSG00000279846, ARHGEF12, AC135178.4, REC8, APPL1, AKAP1, ENSG00000236180, SRSF7, AC010768.2, SLC25A29, AC068234.3, ENSG00000277694, SLC26A9, SLC5A12, PIH1D1, PRMT5, COA4, KIF6, NPR3, SOX5, ZNF524, GRIN2A, BST2, ENSG00000279007,
SNX19, DHX8, CLTC, RAB40C, CCDC74BP1, LINC02029, OR2A14, ENSG00000250147, DTL, SRRM2, NEK11, PROKR1, SF3A1, ENSG00000225205, ENSG00000229647, MIR520C, ENSG00000226004, BMPR1B, IPO13, MSANTD2-AS1, TSHZ2, TICAM1, ENSG00000166848, EIF4G1, AL161729.1,
MAPKAPK5, AC005339.1, AC008700.1, CCP110, MEIS1, PEX16, ORMDL2, UBE2Q2P2, PAXBP1, LIN54, IGHV3-50, ENSG00000234193, AP003071.4, MAGI2, ATP5MK, NCOR2, CACHD1, AL133279.3, C19orf44, PLK2, STAT5A, ENSG00000233871, JTB, ENSG00000228986, WNT11,
MRPL53P1, TENM1, ENSG00000237352, IDH3A, AL391834.1, ZNF688, VPS13C, SACK1A, PANK3, NSDHL, MEGF10, AC092127.1, HMCN1, TRIM67, BRMS1, TCAP, ENSG00000279464, ENSG00000270289, P3H3, SMPD3, RPL21P116, UTRN, ADH5, LRP8, HMGB1,
VSIG10L, MOGS, ENSG00000231004, TMEM258, RNU6-1275P, NPAS3, LINC02777, ACLY, NSD1, ENSG00000253865, DEPDC5, MBNL3, HGD, COG4, LIX1L-AS1, THYN1, CCDC77, ZNF862, DGLUCY, H3P9, TRAPPC8, ENSG00000234350, RNA5SP243, DHRS4-AS1, KLRD1,
ANLN, FSAF1, AL355312.2, RNU7-38P, RNF32-DT, ESRRG, LOC105370777, SRSF10, AC135371.1, CAP1, TMEM71, NANOGP6, POLR1HASP, ENSG00000279230, MRTFA, FAM20C, ST3GAL2, FBRSL1, TLE2, VCAN, BMAL1, STXBP3, PITX2, UCP2, ENSG00000279023,
ATP5PO, FNDC3B, SPAG6, EFTUD2, BCL9, STK11IP, WDR87, MRPS17P3, SDHAF4, AC097518.1, AC078880.2, RPL10P3, RBL2, AC092468.1, ZNF638, XRN1, SLC30A5, COX4I2, ENSG00000283179, ENSG00000213352, ATP1A1-AS1, KMT2E, AL138762.1, QARS1, AC121320.1,
CTBS, AFF4, LINC00466, AL035461.2, ENSG00000279324, CYBC1, ISLR, IPO11, LINC01343, TTC31, GSTZ1, SH2B1, RNU6-1245P, SNX31, FBXW4, ZCRB1, MIR3612, ENSG00000277653, SETDB1, SLCO5A1, TBL1XR1, SFTA2, ENSG00000229932, SEC63, BMERB1,
ENSG00000231991, AC108727.2, ENSG00000279479, RN7SKP114, RNF220, GABRE, C8orf82, AL359915.1, AL356019.1, PDCD2L, CDH3, KIFC2, DHX15, LOC101927609, CR559946.2, AC114808.1, AC137579.1, MRPL53, COX20, SURF4, MFGE8, POLQ, RNU6-565P, LINC02614, POLR2I,
USP29, NCR3LG1, ENSG00000267360, CSK, AC105393.2, NAT9, AL356441.1, CERS5, TTC1, ENSG00000240180, ENSG00000228002, UNC13D, ENSG00000261604, ENSG00000278234, ENSG00000236323, ZNF562, PI16, H2AC15, TRDD2, RALGAPA2, ENSG00000279631, AC008063.2, ERBIN, ARHGEF19, RPA3,
BRD3, MIDEAS-AS1, ENSG00000230287, VPS53, LSP1, ALDH7A1P1, SETD2, KCNQ2, FDCSP, DENND2C, HMGN1P15, SNORA50C, IFFO2, DDX50, CLEC10A, ENSG00000215483, LINC01203, COL18A1, SEMA3B, GPRIN3, LOC124900326, RNA5SP244, FRMD8, CAPZA2, ENSG00000256103,
CROCCP3, SDK1-AS1, NT5C3AP1, MON2, AL662889.1, TNFSF13, AC024587.2, LOC124901635, PGBD5, ZKSCAN7P1, RTL9, ENSG00000274617, HDGFL1, AANAT, SMARCD3, SLC12A6, MBD1, L1CAM, ENSG00000213707, ENSG00000213025, CTSS, AL138759.1, ETFDH, ADH7, FBXL12,
AL356740.3, DNAH11, LINC01605, ENSG00000217878, TPRXL, SAMD11, CERT1, ENSG00000281772, VASP, RBMS2, RDH11, PAM16, AC027796.5, PPP5C, DLEC1, ZNF621, RNU6-998P, MASCRNA, STX16, AP003774.1, SAMD14, ENSG00000253320, PEX1, LOC124904580, FAM13C,
AKIRIN2, AC090360.1, YBX1P9, ENSG00000258881, FNDC5, ENAH, ENSG00000255507, CENPI, ENSG00000235303, PARVA, NMNAT3, SIDT1, TYMSP1, ENSG00000279432, ENSG00000235050, SEPTIN7P9, LINC00626, RNA5SP132, SPTAN1, LEFTY1, LMBR1L, PDS5A, VAV1, CSN1S1, AC008761.2,
FOCAD, SDK1, LINC01103, PNISR, BPIFC, ENSG00000255568, TCEANC, RNU6ATAC41P, AC092941.1, ITIH6, RPS19BP1, ATAD1, C3orf70, EPS8L3, LOC112268198, ENSG00000251099, LINC02619, RPL13AP11, RN7SK, ZFAND6, ENSG00000228601, CFAP99, C1orf35, AC083900.1, TKFC,
KLHL32, DNAJB9, IL31RA, RNU7-160P, PDE5A, CACYBP, TEX9, TMEM132B, DRC8, ENSG00000255786, ENSG00000237863, ENSG00000267518, RTCA, RPL19, ADAM5, ENSG00000251508, Metazoa_SRP, ENSG00000279945, BIN1, RNU6-1144P, TAF1D, ENSG00000233170, RNA5SP95, ENSG00000263749, RN7SL93P,
LOC105373888, MIR449C, MMP15, TRIQK, AC025887.1, THOC5, NOP2, MISFA, MIB2, RNU6-1036P, RPS3AP28, SBDS, TMPO, DNASE1, SQLE, GBE1, ADIPOR2, ENSG00000233723, ADAMTS4, MVB12A, KCNA4, EBLN3P, CCT4, ENSG00000182621, RGS6,
RCN3, CCR7, HPS4, POLR2F, AC007250.1, LOC124901194, ZFP69, SALL1, BPTF, PNPLA8, SLC39A13, TMEM256, CCS, ACTN1, BAG5, DIP2B, RNU105C, CFH, LOC124903233, AL390066.1, TCTN1, FUBP3, DNAJC27, ENSG00000214999, DCAF10,
RNF145, CDK13, CAMTA2, DENND3, SLC4A8, MED10, LINC01307, SART1, LOXL1-AS1, BDH1, LNC-LBCS, HSPA12A, ENSG00000251250, SOX9-AS1, TRIP12, AL021026.1, PLA2G12A, GDAP2, LOC105369995, SLC25A13, KAT6A, SSU72, AC005100.1, ALG3, PGAM1,
ENSG00000226803, PYCR2, ENSG00000228432, AC007423.1, NIPSNAP1, ENSG00000258503, SLC44A4, DACT3-AS1, PHACTR1, EVL, PCDH9, EPO, CYSTM1, MBNL1, TMEM259, LOC124907880, ENSG00000272734, PRIM2, PRKG1-AS1, EFNA1, ST18, HMGXB3, SLC25A33, DNAJC27-AS1, CLASP1,
RNA5SP287, GLYR1, CIB1, CCSAP, ZNF8-ERVK3-1, SIRPB3P, RPL13, MPP7, LOC105371789, RNU6-1046P, CLEC9A, MED12, METAP1, AC104411.1, AC107982.2, COL28A1, TP53I3, SLCO1B3, SREK1, EXTL3, MIR608, MTCH2P1, RBM26, PRH1, RPL7AP11,
AL133353.1, AC008443.3, ZNRF1, RNU6-979P, ADA, CRIP2, ENSG00000270815, DZANK1, RN7SL159P, LINC02118, NUP85, RNU6-1, ENSG00000241695, PAX8-AS1, ENSG00000225406, PAAF1, ENSG00000258778, AC027373.1, RNA5SP297, ENSG00000236779, AL157955.1, R3HCC1L, PALM2, NDUFA12, SPATA4,
IGSF3, ENSG00000213160, THEM5, IMMT, NSMCE4A, SFMBT2, Z82196.2, PRTG, ENSG00000248015, MTNAP1, RNU6-652P, AL360169.2, GLYCTK, RNF113B, PIEZO2, SH2D2A, C11orf58, CDH17, CSNK1D, MSANTD2, AL160286.3, KRTAP1-4, GPN3, ZFYVE9, TTC23,
VWA3B, COL5A3, ENSG00000214439, ENSG00000279040, ENSG00000186854, CHRDL2, KRT7-AS, ACTR8, ENSG00000273356, ICAM3, AC131254.2, STX3, SYCE2, RNU6-207P, MRPL14, ENSG00000236347, IL34, HAPLN1, DNAH14, SYT2, MAP3K4, AC090587.2, ARL14EP, LOC124900425, GAPDHP57,
ADAMDEC1, USP48, ZC3H12D, FAM13B, ZNF800, SIRT7, AL161729.2, FBLIM1, ENSG00000237828, EOGT, ENSG00000280450, RNU6-1316P, NELL2, AARSD1, RALGPS2, CCDC88A, ENSG00000266048, AC092813.1, AL451074.5, MOSMO, UBE2V1P12, HNF1A, ENSG00000234863, STC2, CENPE,
CAMK2B, AC137735.1, SAMD13, SLC25A3, NT5E, C10orf67, HEG1, ENSG00000276958, JKAMP, AKT2, CEP295, LOC124900220, CARD8-AS1, ENSG00000241255, LINC02008, ENSG00000255234, PTGFRN, NDFIP1, KMT5AP3, LIMS2, NBR2, SLC25A53, ZBTB25, ADAM12, CXCR4,
SLC7A7, TPCN1, RPS18, TRPA1, RANBP17, ASS1P1, SHKBP1, AC241644.1, GLOD5, CHFR, ITIH3, AL160291.1, EPHB3, FOXL1, HSD52, FAM193B, ENSG00000270893, GJB2, STK10, EXD3, H3P41, MTG1, LTBP3, AC016737.1, LINC02293,
HPCA, ENSG00000251648, ACTR6, RPS10P8, CCDC110, SV2A, ABHD18, LIN52, LHX6, MYO18A, AFAP1, VPS13D, EEPD1, EPHB2, DCAF13, MARCKSL1, AC024579.1, SEPTIN9-DT, HNRNPF, SLC35E1, CD34, ENSG00000270513, FRMD4B, TAPT1, ENSG00000264138,
KLRG2, LAMTOR2, KRT86, SEMA3C, RPS3AP7, LRRC52-AS1, TSPAN31, AC003092.1, C20orf204, AC138331.1, DOLPP1, DST, AC091979.2, INF2, UBE2E1, ENSG00000239256, RASL11B, MPPED2, LMF1, PGGT1B, MYOF, MTND4P5, AC005899.6, MRPL18, LINC02299,
TP53BP1, ENSG00000241367, IGFBPL1, RFX3, RNF8, CBX1, RN7SL612P, MIEF2, ACVR2B, OMA1, ENSG00000221031, RFX4, PRR11, GALNT1, FCRL6, KRT18P53, SPMIP6, SPATA13, AL136359.1, SCARF1, PYROXD2, ENSG00000183911, FGF1, ARPIN, RNU6-461P,
IFT43, PITRM1, PABPC1, ENSG00000279696, ENSG00000232912, ENSG00000279190, PTK2, NCAPD2P1, AC090617.3, SYCP1, RPIA, JUP, ZZZ3, ENSG00000273903, ENSG00000280077, SPPL2A, SLC22A5, ACKR2, IL16, XPC, ENSG00000233858, LANCL2, ERCC6L2, ENSG00000234964, AL080316.1,
ENSG00000279743, CCT2, ENSG00000254988, ENSG00000262106, LOC105375070, PDE11A, SOCS2, ENSG00000256350, GSAP, LINC01361, FLRT2, ALMS1, SMNDC1, PLEKHB1, AAMP, MIR133B, ZNF45, ENSG00000281112, DDB2, HUNK, SVIL, NCOA7-AS1, ARRDC3-AS1, RNASE4, SH2D7,
AL391262.1, AC011891.2, PACRG-AS3, PPARA, AC108673.2, SOST, ZC3H18, HIKESHI, CORO7, SLFN14, RN7SL596P, RPS9P3, NAV3, ENSG00000264574, SLC39A8, NUP43, MVP, UQCC3, CNNM1, AL513324.1, ENSG00000275784, DLX1, IDH1, SHMT2, ASCC2,
EMP3, RHO, ENSG00000218757, ZNF516, ENPP3, RN7SL566P, CALCOCO1, NSUN2, DYDC2, HOXD8, TDP1, ENSG00000228687, BRD9, CIBAR1, BRD8, MIR6867, ZSCAN31, SLC38A8, ENKD1, HAVCR1, DERL3, ENO2, CYCSP56, DERA, YY1AP1,
RILP, MAGI2-AS3, ENSG00000230320, COLEC11, BRD10, GRAMD2B, MIR4645, SCAMP5, RPL26P6, AL122008.1, ENSG00000259475, MIR4477A, SPATA2, TBCD, SNX33, RPL23AP5, ENSG00000248739, BNIP3P34, DONSON, B4GALNT1, GPC5-AS1, ACP6, AL355472.3, IDH3G, RPL17P41,
GPC1-AS1, ENSG00000278966, FRYL, MAGI1, ENSG00000233840, RPL9P24, CBFA2T2, UBA7, KLC4, MRPS17P1, LINC02756, ZNF233, ENSG00000257195, DRC3, MDK, BCL3, LOC124903670, NDUFA5P3, HOXD11, CORO1A, AC005899.5, HLA-DQB1, RNU4-42P, LINC01100, RNU6-1294P,
GPR176-DT, PNLDC1, NEXMIF, WNK3, ENSG00000213108, RNU6-1333P, ENSG00000236741, CRTC3-AS1, PJA1, RN7SL143P, CLDN5, WAC, SLC35B1, NGFR, RAPGEF4, LYRM4, SDHB, ZNF608, ALDH1A2, CTDSP1, ZDHHC14, C17orf107, ENSG00000236408, BGLT3, ARRB1,
GLULP4, ENSG00000204003, ENSG00000279850, LINC01762, LYPD6B, LOC100131496, ENSG00000242119, GALNT6, VPS45, FAM149A, SH3BP2, ENSG00000213058, NEK3, ENSG00000223457, LINC02733, CLCN3, MAGEB3, LRP1, ENSG00000248202, PLEKHH3, ENSG00000241334, CANX, PIK3R5-DT, RNA5SP72, ENSG00000279333,
DPT, HECTD1, VGLL2, TMEM260, ENSG00000186940, IRF2BP2, ENSG00000233578, ABR, SRP19, RNU5A-5P, NKAPD1, PCMT1, CUL4B, ATG4C, NUP153, SLC4A5, RIPK2, SEPTIN4-AS1, TANGO2, ZKSCAN4, ZNF320, LOC124900247, ENSG00000278986, LINC01022, RAPH1,
TPM2, ENSG00000219314, ZFP2, ANKRD13A, GNB1, KCNA7, ENSG00000234233, GCLC, MAT1A, G3BP1, SLC16A14, RPAIN, NOP56, NEAT1, AFP, FGFR2, ARNT2, TOM1L2, ENSG00000237126, ENSG00000265168, ANKRD13D, RAD52, LAMA3, HLX, AC078883.2,
ENSG00000248717, CSNK1E, PCGF1, TUFT1, SNCAIP-AS3, LCMT1-AS2, LRCOL1, CDC42EP5, CEP350, ENSG00000239112, MTND4LP10, RNA5SP380, TIA1, MTFR1L, SETD5, EVA1C, EIF2A, SMARCA1, MEF2C, HECTD4, COX16P1, FOXL2NB, PNCK, NEIL1, ROBO2,
SOX2, MIR7-3, ENSG00000226938, AC025283.2, ENSG00000282097, ITPKB-IT1, RPS21P7, ENSG00000273269, RPL8, AC092590.1, LINC02661, RAB35, CCDC184, ENSG00000223815, PRMT5-DT, ST6GALNAC3, ARHGEF39, LMOD1, ENSG00000266929, CHAC2, LOC124900518, ARL13A, PPM1K, AL161645.1, RPL22L1,
ORC1, AGBL3, TPRA1, PASK, ZFAND3, RNF130, RNU6-135P, RPS2P46, ACAD11, ADGRG4, RNASET2, SASH1, MIR503, RGS9, KRT8P37, MEPCE, FOXK2, ZEB1-AS1, SNORD58B, CACNA1F, RNU7-45P, LINC01471, P4HA3-AS1, PPP2R5A, ARHGAP1,
ICA1, OR4C12, SYPL1P2, CCT6P1, TCEANC2, FANCI, SERBP1, CREBBP, MEF2C-AS1, HM13-AS1, RN7SL311P, RPL34, FAAP20, VPS33A, TRIO, EDEM3, AC004917.1, RPL10P15, MIR6077, ATF3, TBC1D4, ENSG00000254557, AC084781.1, C6orf89, MAPK1,
USP21, FPGS, ENSG00000256902, DCTN2, PSAP, SPTSSB, ABCC10, PMFBP1, NCBP3, RN7SL648P, ENSG00000279236, RN7SKP285, TCF25, NSMF, ENSG00000214045, AC073342.2, MAP3K7CL, ENSG00000231650, PRSS16, STAU2, PPP4R4, PARP1, ACOT13, LINC03227, LINGO1,
MIR4794, MTND6P24, DND1, AKAP12, DHDDS, MIR23B, GCK, RNA5SP305, ENSG00000228095, MUSTN1, WDR12, AMANZI, ENSG00000261471, ZNF37BP, CALY, AC004832.5, SDF2L1, DAP, ERCC6, FRMD3, FREM2, MTND6P13, GANC, ENSG00000280288, PEF1,
SERTAD4, RNF123, ENSG00000230482, MRPL49, LDB1, HPS3, ALG5, UHRF2, BMPR2, AOC1, GPT, POLG2, SEC16A, TTC4P1, AL031667.3, NARS2, ENSG00000223688, MSH4, LINC01074, PPP1R12C, AC083806.2, ENSG00000225857, NUP88, RPL23AP36, NEDD1,
DPYD-AS2, SCNN1B, METTL6, TLCD3B, RNU6-22P, LINC00885, COX6B1, E2F6, UBLCP1, LRP6, IGF2R, ENSG00000267402, ANKS1B, ENSG00000250080, COLGALT2, PLEKHO1, ENSG00000235347, HDLBP, SORBS2, ENSG00000234775, ANPEP, LOC124902803, AL360091.3, LOC101929227, ENSG00000230204,
TNFRSF11A, OSGEPL1, PPL, AC008539.1, TOR1AIP2, PLEKHJ1, PRSS38, RPL17P8, RNU6-841P, SNU13, PRKAR2A, ENSG00000237979, PPFIBP2, ARSG, ACTB, LINC00310, GPC1, MTARC2, SELENOK, ENSG00000271412, EFCAB7, DENND4B, MIR511, LINC00858, MRPL58,
LINC01111, FBXW5, TNFRSF13C, VPS72, AL713965.1, ASMER1, STK33, ZNF8, SYNRG, LOC124903809, CC2D1A, CNTN6, ENSG00000260233, WDR49, ENSG00000230124, PDE7B-AS1, TBCB, AC105020.6, ENSG00000231585, AL627171.1, AL391422.2, GNPAT, ENSG00000139323, RNU6-715P, ENSG00000274075,
SNORD57, MIR215, UTS2B, SELENOF, DIAPH1, WDR17, ENSG00000267648, AL355073.2, DUSP13B, SPTA1, AP1M1, MLXIPL, AC005823.1, ENSG00000230533, HSPA4, ENSG00000248772, SPEM2, AC091062.1, LINC00581, LY6S-AS1, ENSG00000278866, LINC02345, ENSG00000256984, KRIT1, ENSG00000227747,
ZNF444, ENSG00000236380, LRRC37A3, ENSG00000258740, POLR1F, ARAF, IL7, NTF3, RGS12, ATP5MGP7, COX5B, DDX1, ADCK1, SNORA7B, AP000721.2, CD200R1L, GARS1, ANAPC5, ENSG00000259003, COL17A1, OR1Q1, RNU6-1256P, TSPAN13, CHMP4A, PHF20L1,
ZC3H7A, MPI, AC095057.2, AC018653.1, LRP3, AC011933.4, RNU6-525P, HINFP, Z93403.1, PCNA, ENSG00000225329, ENSG00000260650, LOC124901612, MRGPRD, AL049646.1, GCGR, SPSB4, NCKAP5, ZNF518A, APC2, ENSG00000215067, ANKRD6, TBC1D22A, LRRC74A, DNAJC21,
CLPX, PEBP1, MYH8, AL353732.1, USP3, METTL2A, LOC100533727, S100A12, CTTNBP2, AC084125.1, SMAD3-AS1, RNASEH2B, OR51M1, ENSG00000231154, AC116348.1, TG, ADGRB3, AC018767.2, CFAP298, RERE, PARS2, ACADM, USP49, RNU6-980P, ACVRL1,
RNU6-433P, NPY6R, STUM, AC105389.1, FRMD4A, SOD1P2, AL590378.1, TATDN1, AC097491.1, KLHL3, COXFA4, ACAD8, SATB1, AC127024.5, GDI2, ENSG00000235518, AP002907.1, COG7, ZDHHC4, DNAJB6P7, RASGRF2, ARHGEF25, EFCAB3, TH2LCRR, ZNF365,
CDK3, TGFA, SSX20P, PTPRK, ENSG00000279189, ANAPC15, C10orf90, IFT122, RPL21P74, RECQL4, LRP5, RPL30, ENSG00000279128, AC005972.1, PTMAP5, SLAIN1, PPP1CC, APBA3, ENSG00000253760, DDX11-AS1, CCR10, BRI3BP, ORC6, TNPO2, ZNF517,
ENSG00000237849, PHF3, PPP3R1, PHLPP2, BEST2, KCNN4, LHPP, CCDC28B, HMX3, SULT4A1, ETNPPL, AC062037.2, SLC16A7, HM13-IT1, ENSG00000256650, ZFP36L1, SNHG35, SAR1B, ADAM10, AC006441.3, KILH, RN7SL552P, CHI3L2, LGI4, ENSG00000253695,
AC016550.1, CENPP, MPC2, ZMYM1, ENSG00000258675, DEF6, PROS1, MPLKIP, NOL3, APOBEC4, ENSG00000283511, ENSG00000115934, POLG, PLCD3, DCDC1, MED13L, RNU6-509P, ENSG00000271086, RNU4-26P, AC010082.1, KIF27P1, JPT1, MAP3K19, HACD1, KCND2,
GPBP1, ENSG00000274197, NEDD4, NBPF1, SLC16A1, ENSG00000276105, RAB17, BTBD6, WWTR1, CLRN3, SDAD1, PRKN, AP003115.1, SGCA, STX8, ZNRD2, AUTS2, ENSG00000235554, ENSG00000176289, CDNF, GPR75, LINC01486, AL359195.1, PRKCB, EYA1,
TRGVB, CLK3, BMI1, PRR14L, ENSG00000275981, AL118522.1, POFUT2, SLC36A2, LINC02464, TTBK1, SEPTIN9, TOX4, LARP4B-DT, ZNF30, NSG1, LOC101927687, GDAP1, AL442071.1, ITFG1, ARHGEF33, SMG1, PLXNA1, CYP1A1, RNU6-95P, ZNF582-DT,
AC092747.1, H3P33, FGD3, B3GNT9, KCNJ15, KRT10, AC008040.5, ANKRD44-IT1, TMC7, LOC105378242, SCGN, EXOC4, ENSG00000229899, LRRC4C, TMX3, FCF1P5, SPMIP2, NBPF15, DNAJB12, DNAAF6, MTF2, CS, MIR4497, DSG1-AS1, OR13A1,
LINC02498, NOL11, RBM39, TMTC2, ENSG00000276706, ADCK2, LINC01564, DPP10, ENSG00000233829, LINC02817, ANTKMT, AC007448.3, ENSG00000269388, PARD3B, ZNF691, OR52B5P, ENSG00000268364, ELMOD2, ENSG00000228613, ENSG00000230477, PRRC2C, RNU4-50P, RHOG, TFB1M, ENSG00000228274,
KRTAP10-7, UBE2U, ENSG00000227036, MYH16, ENSG00000227813, LINC00613, ENSG00000253688, ZNF594, LOC100419562, ATPSCKMT, LOC105378073, AC107074.1, ENSG00000224647, CLCA2, EIF4E, LOC107985213, TRBV21-1, FMNL2, KRTAP12-2, CATSPERD, ENSG00000238138, TOMM40L, ENSG00000237606, HMBS, AC104461.1,
QKI, ZNF394, CFAP20DC, LOC124900453, ENSG00000240271, FNTB, LINC01140, NOSIP, NTAN1, AC005344.1, TPR, COPG1, ENSG00000144455, ENSG00000230024, ENSG00000250195, LINC00837, RBFOX3, RUNX1T1, LOC124903094, LOC124901827, ENSG00000256566, ENSG00000257514, ANKRD13C-DT, NCAPG2, SMC4,
VANGL2, M6PR, MRPS18A, ENSG00000232493, OPHN1, AC120114.2, NRXN1, NOL12, AL365436.2, PLEKHH1, PLCL1, RPRD2, TNFAIP6, PPM1F, ENSG00000261002, ENSG00000253843, AC090503.1, PIP5K1A, HNRNPA3P8, BTD, ATXN10, CMTM7, RNU6-307P, RNF146, ENSG00000236118,
AL590867.1, LINC01206, FBXO28, REV3L, LOC102723838, DTNB, ETNK2, ENSG00000273870, XBP1, NME4, PER3, RGS17, GSN, LINC03046, DOCK4, BRIP1, LINC02431, RNU4-31P, ADGRG1, CSNK1G3, BLOC1S1, SH3PXD2B, COX6CP13, ENSG00000231653, DISC1,
RGR, NACA, AC025437.1, ENSG00000234680, DZIP3, CPT1C, BFAR, MAPK12, KBTBD6, ENSG00000254915, EXOSC4, C2, AL121989.1, CALM1, HSDL1, TTC12, MEF2C-AS2, GIT2, SETX, ELMO1, ENSG00000257852, DAD1, LINC00355, MIR27B, PLK1,
ENSG00000250359, LOC100507053, PRR23C, ENSG00000232875, ADH5P2, FOSL2-AS1, NMB, RPS2P14, AC135457.1, WDR93, ERGIC1, ALKBH6, TRAF3IP2, NUP210, AL133453.1, PDE4C, NOTUM, S100A4, WASF1, PPP1R12B, POLR1A, ENSG00000223478, IRF8, PAX9, NUF2,
MAPDA, CTNNA1, TTC9, ZMAT4, SELL, EIF3F, GCN1, RPL29, HEXD, ENSG00000242759, TNS2, LRRC45, DYNC1I2, ENSG00000235689, UHRF1, EEF1A2, LINC01625, RPL34P22, ENSG00000229700, AMOTL2, SBF1, ENSG00000271353, MTR, RASA2-IT1, RNU6-215P,
ENSG00000266270, IFI44L, ITPR3, LRIG3, ELF2, IL25, LINC02265, SYBU, TRIM9, AC006450.1, DNAAF11, ENSG00000227247, CYP4F8, RPL19P1, TEX261, AL162171.3, DYRK1B, FBXW11, FAM156A, DDX46, NUP93-DT, SAXO3, NPR1, LINC02723, COL1A2,
SCEL, ENSG00000232554, ENSG00000281167, EFCAB5, MRPS11, TRAV8-6, GFM1, NBEAP4, CD46, LOC100421259, NBAS, ENSG00000274691, SMCR5, NUDCD3, ECEL1, HEY2, LLGL2, RNU2-63P, FAM234A, CTBP2, ENSG00000227391, INTS1, AC005837.4, ENSG00000233951, GOLGA2P5,
KRT85, KSR1, PRUNE2, ENSG00000253362, TIMM29, SULT1C2P2, RBMS3, RDH10-AS1, ENSG00000197670, ENSG00000281348, LINC00397, TDRD5, MIR4666A, PGP, MTMR1, FLNA, SELENOOLP, BACC1, IREB2, AOPEP, PDC, C5orf63, FGD4, EDRF1, NID2,
MYO15B, SERPINB1, ENSG00000250929, SYT8, TBX3, DCXR-DT, RNU6-947P, PNKP, ENSG00000228132, RPL23AP12, HACL2, ENSG00000268892, DPPA4P2, TLDC2, ADORA1, AF121898.1, SNORA6, CAPRIN1, RSPO2, ELOCP23, GPRC6A, SLC40A1, XPOT, TMEM138, OR10X1,
LOC101928188, ENSG00000263293, ZYG11A, PRIM1, CPSF1, CYB5R5, ENSG00000251477, BPHL, AL359764.1, SNORD18C, LINC03011, EIF1B, DYNC1H1, RN7SKP7, CARHSP1, NRL, UBXN11, LIMK2, ENSG00000248807, ENSG00000234332, LINC02641, AC025627.1, FAM178B, AC020900.1, STT3A,
FIBP, ENSG00000223479, FMO4, ENSG00000224093, LINC01205, ARHGEF26-AS1, BAG3, CES4A, FZR1, GRN, INPP4A, DDX56, RMP24, PLEKHA1, CHKB-CPT1B, ATXN7L3B, ENSG00000270549, MIR3115, MAP2K5, EIF4G3, ECT2, FNBP4, VXN, RIOK3, ARHGEF11,
VTI1A, SMTN, RPL7P43, PGRMC2, ENSG00000239899, LOC107984948, LPGAT1-AS1, MPST, AL357518.1, RPSAP60, RPS16, AP003170.4, LOC100421842, KDM5B, CALM2, USH1C, SSR1P1, ENSG00000259529, LINC02593, ERBB2, CNTD1, HABP4, ZC3H8, HELLS, TSIX,
ENSG00000225400, RPL31P46, TRPC5OS, MTA2, RUFY1, ENSA, ZNF692, MAGIX, ARNT, NEK8, NSRP1P1, ENSG00000234515, RN7SL769P, ZSWIM6, TBC1D31, ZNF134, CEP57L1, ENSG00000259505, EBLN1, SUN1, SKOR2, COPS8-DT, PSMC3P1, LLPH, HMGCLL1,
DENND2D, AP003043.1, ENSG00000256633, RPL26P9, GPHN, UBAP2L, COG1, CREB1, GPNMB, ATP11B, POMT2, AHI1, RNF112, ENSG00000198106, ANGPTL3, SON, RNU6-1338P, ATMIN, CRYGN, GALNT10, ENSG00000249096, LINC00867, AC104118.1, ASZ1, TMC6,
AC068134.2, RSRC1, STRAP, LINC01853, LIN37, RBMX, AC079988.1, PDIA4, TMEM216, STAU1, MIR5739, ENSG00000233045, ZMAT2, SLC16A5, FCRL3, MAP4K3, WEE1, CDH10, PPARGC1A, E2F8, QTRT2, ENSG00000229152, AL022311.1, MTCO1P47, ENSG00000270710,
AL021937.4, SNORA68, VPS37A, ENSG00000231881, AC010761.5, GSE1-AS1, MIR1302-1, ENSG00000231300, MED14, SMPD2, CLSTN3, PRL, MIR4265, ENSG00000187103, GFAP, CPED1, LEMD2, AC096558.2, LDAH, SNX11, SIX3-AS1, ENSG00000158169, ENSG00000256975, RPL7AP81, FMO9P,
ZFAND4, GREB1, TCEAL1, EEF1D, LHB, RNA5SP292, SMCO4, SLC27A3, CELA2B, GGPS1, MPP3, RUVBL2, LIN9, COL8A1, NRXN3, GRAMD1C, SREBF1, CDR2, ZNF385D-AS2, GOLPH3, IGFBP3, STK11, NUCB2, SFRP2, COG2,
TTLL3, SRSF5, SINHCAF, RARRES2P3, ZNF827, RNU6-425P, ENSG00000218965, EPB41, RPL17-C18orf32, AC074327.1, LOC100418888, ENSG00000258892, ALOX15, ENSG00000242741, TRAM1L1, PSMC5, RPS6KA4, HIPK1-AS1, NEMF, ENSG00000258743, ENSG00000235420, RN7SKP145, DEAF1, ENSG00000279264, VRK2,
MAPK8IP3, ENSG00000233349, NDUFAF4, PKP2, AC010205.1, SLC33A1, RNU2-50P, MAP3K21, QSOX1, ENSG00000280110, FUT7, RCHY1, DROSHA, RAB3IP, SNHG20, ASH2L, RN7SKP92, WEE2-AS1, UBE2T, SATB2-AS1, AC007029.1, VWDE, ENSG00000224394, ENSG00000225099, ERICH6B,
ENSG00000266728, UCHL3, ANKUB1, ENSG00000223948, LINC02181, KIF3C, SLC25A14, LIMS1, ENSG00000279257, RRAGAP1, TIMP1, PALLD, AC008278.1, ZNF468, ENSG00000233805, LOC105374796, MBIP, LINC00347, PNKD, ENSG00000276521, PRPSAP2, TRAV40, ENSG00000232701, RPL31P55, HNRNPL,
SUN2, EVI5, H3P11, ENSG00000283515, AC022001.3, SYNE1, SPOP, ENSG00000258774, PSMD14, ENSG00000233529, SPG11, BTRC, CAT, ENSG00000258402, ENSG00000244556, VBP1, AC103764.1, ALPK1, PODXL2, AC095032.2, LOC124901037, ATAD2B, UBAP2, AC020658.4, RNF31,
ENSG00000213981, PHYHD1, CCDC183, SPESP1, SAXO1, PKHD1L1, CSNK2A1, SNX12, AC073062.1, ENSG00000231480, KATNB1, ENSG00000240048, INTS6-AS1, MAD2L1BP, FANCG, KANSL1, NUP62CL, RPL39P28, IGLV1-36, LAMTOR1, AL031767.1, INTS2, ALDH1L1, ENSG00000233674, MTCO3P16,
AL390961.2, ENSG00000232665, BAZ1A, CHKB, COMMD2, TENM4, INAVA, RPL17, CCDC47, AC004217.1, ACTR1A, ENSG00000267191, ENSG00000182257, LINC02790, PAPSS1, VN1R85P, SELENOW, ENSG00000267278, TBC1D9B, MTCO3P12, PIH1D2, RPS6KA2, AGPAT1, ENSG00000237298, AC099677.4,
BX323046.1, EPS8L1, AC026688.2, ENSG00000226014, STK25, ADGRL2, ENSG00000237173, LOC124900516, ENSG00000225475, ENSG00000224012, H6PD, AC139493.2, CHRNG, GADD45A, KRT8, C1QL4, CTXND1, RNA5SP219, LINC01614, BAZ2A, CCDC186, ENSG00000235186, SLC25A36, ATP8B3, LHX2,
THBS3, RNU4-76P, AIFM2, RUSC1, IL1R2, COG6, CENATAC, INAFM1, EXOC8, KCNAB2, RTCB, KIF2C, NCOA1, ZNF414, LMTK1, ENSG00000270623, ENSG00000257405, HDAC1, AC025576.2, ENSG00000223982, MIR767, ENSG00000229910, PROCA1, SLC39A7, LOC124900193,
SLC25A1P5, MPZL1, VAMP1, RNU7-113P, SLC9A5, POLR3G, AL731568.1, RN7SL258P, CHAF1A, LOC105374409, NAGK, PLAAT5, ENSG00000229840, MYADM, GOLGA5, ENSG00000267767, MIR30A, AC034102.7, TBCA, ENSG00000230526, TRMT2B, FHAD1, GRP, ENSG00000233292, ENSG00000280405,
GLRX2, RIPOR1, AC004477.2, AC138466.1, ENSG00000186184, APC, PRCP, DNAJC7, CAST, PDZD2, ENSG00000230331, PICK1, APRG1, WDR91, LIAT1, PRP4K, GTPBP3, MIR4802, CXXC5, ENSG00000235514, AC092653.1, SLC2A4, ROBO1, SLC6A8, RTN1,
ENSG00000215452, LINC02274, ENSG00000267433, PABPC4, PERM1, AL158835.2, IFRD2, AC015727.1, OOEP-AS1, DPYSL5, HYOU1, CARNMT1, HK2, MYO15A, CCDC71L, UCHL1, AC009088.3, LNCHR1, TMED9, ENSG00000283669, HNRNPM, AC009478.1, VWF, PDX1, IRF5P1,
RINT1, ENSG00000234476, MIR342, MIR651, AC099552.3, ABRAXAS1P1, SLC45A3, AC008735.1, ENSG00000272154, RPL23AP92, HTR3A, SLC9A8, TEX28, Y_RNA, MACF1, FMO3, ZDHHC13, AC008164.1, ZNF26, AC008555.1, VPS39, AC005324.5, SLC2A2, UGCG, ENSG00000241621,
TRAV9-1, RNA5SP235, FGFR3, ENSG00000214190, AC068985.1, MARCHF3, LMO1, AGPAT4, AADACP1, CAMP, ATP7B, AC022431.1, TMEM102, ENSG00000250922, PHLDA2, HP, ENSG00000274606, ENSG00000225008, ENSG00000231346, DDIAS, RN7SL22P, PHF19, PPFIA4, ARL6IP6, LRSAM1,
ATP5ME, SNORD36A, BAIAP2, ADAMTS1, LOC105377134, ABTB1, RPL7A, LOC124900402, ARTN, ANKHD1-EIF4EBP3, DDR2, RPL6, FN1, DGAT2, LOC100128373, AC022201.1, SLC22A2, NPTX2, ENSG00000266648, MIR5700, RNA5SP345, PARP11-AS1, SMARCE1, POLA2, RPL31P15,
NQO2, TBCK, TAFA2, IGFL4, SH3GL3, LINC02366, RN7SL305P, AC091946.1, SLC13A3, ZNF133, SMIM18, ENSG00000279774, VDAC1, USP38, WDR25, TAF4B, PPP1R1AP1, SLC61A1, CIC, RPL35P3, BAMBI, LINC03008, TLE1, AFF1, NOL8P1,
APOBEC3A, EPCAM, ENSG00000278421, ATE1, MRPL34, FZD4, RPL23AP27, ENSG00000242178, MAP10, APOBEC3G, SNAP25-AS1, PRRG2, MSH2, HISLA, ENSG00000278922, ASAH1, TLCD4-RWDD3, AC125421.1, MIR5695, WIPF1, PEX10, ENSG00000271220, NPAT, MBD6, PLK5,
DMTF1, ENSG00000224361, ZBTB43, WBP11, METTL8, TACSTD2, MTATP6P11, DCAF4, IL38, ABCC5-AS1, AC008632.1, RNU6-79P, HECA, GNA13, SYMPK, FGFBP2, ENSG00000226747, C2orf72, RAB8A, SFXN4, DNAJB5, CTXN3, DDX49, AC082650.1, RMC1,
RBM15B, GPAT4, ENSG00000272663, RNU7-81P, ZNF343, ENSG00000240777, TRAPPC5, HOXB3, PTGFR, PBRM1, FOXQ1, AL136987.1, WDR47, RNU4-38P, ENSG00000258202, PRSS53, FKBP2, ARMC2, RSPH14, RN7SKP57, LACC1, ITGAL, RIPOR3-AS1, RPL26, RNA5SP511,
RPL27P10, ENSG00000254352, AP001437.1, ABCC3, MAP3K14, KCNH7, ST7-AS2, NPM1P36, ZNF8-DT, FAM50A, AC138057.1, ENSG00000241627, SMIM31, PTRH2, MMACHC, ENSG00000280107, PRODH2, BTK, ENSG00000259641, B3GNT5, USP40, KATNAL1, AQP7, NPEPPS, PPP4R1,
ENSG00000256167, RNU6-811P, ENSG00000235266, SNRPA1, ENSG00000203362, IL23R, ZBTB44, MESDP1, PIK3CA, SCAPER, ENSG00000283382, OAZ3, WFDC5, RPS2P39, ZMYM3, SEC61A1, ENSG00000254635, EMSY, TIMM10B, AL645924.1, ENSG00000279931, AC010451.2, ENSG00000277599, RPL26P2, LINC02150
